positive regulation of T-helper 17 type immune response (GO:2000318)
Homo sapiens, miEAA, GO Annotations indirect mature

microRNAs (84):
hsa-miR-101-3p, hsa-miR-103b, hsa-miR-10a-5p, hsa-miR-10b-3p, hsa-miR-124-3p, hsa-miR-125a-3p, hsa-miR-125a-5p, hsa-miR-125b-5p, hsa-miR-1273h-5p, hsa-miR-1281, hsa-miR-130a-3p, hsa-miR-130b-3p, hsa-miR-135a-5p, hsa-miR-148a-3p, hsa-miR-148b-3p, hsa-miR-149-3p, hsa-miR-152-3p, hsa-miR-16-5p, hsa-miR-195-5p, hsa-miR-1976, hsa-miR-204-5p, hsa-miR-216a-5p, hsa-miR-24-3p, hsa-miR-301a-3p, hsa-miR-301b-3p,
hsa-miR-30b-3p, hsa-miR-30c-1-3p, hsa-miR-30c-2-3p, hsa-miR-335-5p, hsa-miR-3614-3p, hsa-miR-3614-5p, hsa-miR-3666, hsa-miR-3689a-3p, hsa-miR-3689b-3p, hsa-miR-3689c, hsa-miR-375-3p, hsa-miR-377-5p, hsa-miR-378a-5p, hsa-miR-383-3p, hsa-miR-3934-5p, hsa-miR-4279, hsa-miR-4284, hsa-miR-4295, hsa-miR-4485-5p, hsa-miR-4537, hsa-miR-454-3p, hsa-miR-4705, hsa-miR-4722-3p, hsa-miR-4728-5p, hsa-miR-4746-3p,
hsa-miR-4768-5p, hsa-miR-4777-3p, hsa-miR-498-5p, hsa-miR-548as-3p, hsa-miR-5571-5p, hsa-miR-568, hsa-miR-5692a, hsa-miR-5693, hsa-miR-6086, hsa-miR-640, hsa-miR-6499-3p, hsa-miR-6511a-3p, hsa-miR-6511b-3p, hsa-miR-6727-3p, hsa-miR-6736-3p, hsa-miR-6747-3p, hsa-miR-6778-3p, hsa-miR-6779-5p, hsa-miR-6780a-5p, hsa-miR-6785-5p, hsa-miR-6787-3p, hsa-miR-6788-5p, hsa-miR-6790-3p, hsa-miR-6799-5p, hsa-miR-6809-3p,
hsa-miR-6821-3p, hsa-miR-6833-3p, hsa-miR-6854-5p, hsa-miR-6883-5p, hsa-miR-7106-5p, hsa-miR-764, hsa-miR-7977, hsa-miR-8485, hsa-miR-887-5p
